# left/right pattern formation (GO:0060972)

Organism: Rattus norvegicus
Source: miEAA, GO Annotations indirect mature

microRNAs (1):
rno-miR-203a-3p
